MXD4 (MAX dimerization protein 4) (part 1 of 3)
Homo sapiens, GTRD 20.06

Method: at least one ChIP-seq meta-cluster of the factor in the promoter, -1000 to +100 bp from the transcription start site

Bound genes (7274):
KDELR2, BRD9, TBR1, SLC39A6, KCTD21-AS1, MIR3659HG, TOMM5, CAPZA2, DEPTOR, TTC33, DALRD3, GDPD1, DCUN1D5, GTF2B, MLXIP, MCAT, SMG6, ENSG00000268643, TRIM2, TNFRSF14, METTL23, DIAPH2, RRS1-DT, SH3RF1, ADGRL1-AS1,
CDC25A, COA1, TECR, ETNK2, SLC25A10, ALDH1B1, HIST1H3B, ENSG00000272562, BNIP1, TMEM18-DT, ENSG00000237854, TRAK2, STX2, ABHD18, ARHGEF2, PDAP1, SMARCA2, AC090527.3, ENSG00000163602, ENSG00000279613, EGR1, CDK1, TGM2, ZNF808, PPP6R1,
RUMY2, SSUH2, PPP2R2A, AC120024.1, SNAPC5, CCDC88A, MIR5588, IKBKG, FSD1L, ZNF443, POLR2J, CXXC1, TDG, IGF2R, HPS4, DERL2, CLTCL1, TMEM150B, ENSG00000279446, RHOG, TMEM41B, PLOD1, ENSG00000274259, SLC38A4-AS1, CNN2,
NAPG, CLUL1, TINF2, LYSMD1, LRIG1, LINC02482, UCHL3, LENG9, ATP6V0E2-AS1, SPECC1L, VWA8, ZNF778, NSL1, LSM6, CIAO3, NUP107, PDHB, ASB6, SEPTIN7P9, ACTN4, CEP135, SPIN4, ZUP1, APOBEC3C, RNASEH2B,
ZNF321P, ARHGEF18, USB1, HPS6, CDC42EP1, WDR82, CDC6, DPY19L1, PAK2, GFOD3P, EFTUD2, PNRC1-DT, RBBP9, SLC25A35, ARRDC1-AS1, ACSL4, CCNL2, ESCO2, VGLL4, ZSCAN25, RN7SL832P, TYMS, P4HB, SRD5A1, GSEC,
ENSG00000227540, AC098934.4, CDKN1A, G2E3, ENSG00000258924, RPL17-C18orf32, NCEH1, GPR35, LAMP2, KDM4A, RPUSD3, FMR1, IFT74, Z94721.1, HEXA, PELP1-DT, GAD1, SEC24D, EIF4H, RUSC1, CNIH3, BAIAP3, POLDIP3, AFG3L2, SLC35H1,
PITX3, TWNK, MCM3AP, RAB8A, CIC, USP2, LHFPL5, AC068205.2, CRTC2, ENSG00000273004, ENSG00000275294, TRAFD1, NISCH, SUB1, PCYT2, UBE2G1, AC005224.1, NOTCH2P1, ENSG00000246560, PDCL3, AL009181.1, DHRS1, RPS8, ANP32A, CEMP1,
KDM2A, AKAP11, SLC66A3, PSMG2, KRT8, NAP1L1, GRHPR, CEBPB-AS1, SORL1, KDM5C, ENSG00000257052, LIMK1, PLLP, POLE4, CLSPN, BATF2, PSMB9, ANO7, SUZ12, GPHRB, TAFA2, DIP2A, AC135050.5, FMNL1, LIG4,
MDH2, PET117, NUP37, NEDD4L, GLS2, IFT54, CELSR1, EDEM1, RPRM, MAST1, CFAP96, CCP110, BCL2L12, AC254633.1, AL139099.4, TBCB, DHFR2, ENSG00000158747, IQGAP3, BTBD3, ELK4, LOC102723305, AEBP2, PLEKHG5, AC005288.1,
CDK12, GTPBP4, DFFB, ARID2, MIR153-1, UNC45A, ENSG00000267530, AP001432.1, SYPL1, BCR, TMEM63B, KLF15, SLC25A43, CNGA4, TMEM179B, B3GAT3, CEP192, CUTA, MXD1, DDX10, RPL7, GRIN3B, NUP93-DT, VCPKMT, TMEM131L,
TLDC2, GUSBP1, ENSG00000280129, RAB28, OPRM1, QKI, HDGF, TMEM14B, MIS12, UBXN11, ZBTB24, SAFB2, EIF3G, PMS2, SAP30L-AS1, RASAL2-AS1, RUNDC3B, C6orf120, LNC-LBCS, ARHGEF28, AC012615.1, MAPK6-DT, NOPCHAP1, ATP6V0E1, ENSG00000282381,
SLC31A2, ZNF530, VPS25, ZNF248, ENSG00000244513, URB2, ZNF181, SLC36A4, AP1B1, CLU, TSEN34, WDHD1, TIMM23, ASXL2, NOMO2, PAQR4, SLC38A6, HERPUD2-AS1, ENSG00000258790, MRPS17, EFCAB13, OXSM, ENSG00000282827, ZNF767P, KIAA1586,
PTPRG, CLDN14, STAT4-AS1, CIAPIN1, RPS16, ACSL6, CCNF, SLC35E3, ZCCHC7, HNRNPU, RUVBL1, YPEL2, DNAH11, LMNB2, VRTN, E2F7, ATG4B, FAM149B1, MTHFD1, ZNF507, EDA, SLC39A3, RRN3, ATP5MJ, RNF130,
RBMS1, LOC101927993, AL158152.2, FRMD3, METTL9, RPL27A, ELOVL1, NKAPP1, FGD4, GGA2, OGFOD3, CASKIN2, CENPB, RPL23AP7, CHTF8, SLC12A9, ENSG00000253695, ENSG00000277269, FAM114A1, AC026202.2, CNOT9, CAMSAP1, TIMM50, LPIN1, TMEM234,
ANKIB1, USP47, MAP2K7, NUDC, LENG8-AS1, MET, TLCD2, PITRM1, POLR1F, SWT1, AP4M1, CLEC16A, TNKS2, NUP188, KPNA4, NEIL3, RNU5F-1, COG2, SENP1, METTL15, RREB1, U8, TUBA1C, ENSG00000260007, SNRPD1,
C18orf32, RPL29, DCTN5, ZNF70, AGL, MROH1, LOC100507053, ENSG00000280152, FAM24B, SYNJ2BP, OBI1, TCTN3, AP3S1, FHAD1, NCOA4, ENSG00000245750, RUVBL2, VARS1, IRF3, TSPYL2, LLPH-DT, CHIT1, TBL1XR1, ODF2, SFI1,
SKOR1-AS1, ZDHHC8, PTDSS1, AKR1C1, PLAGL2, SLC9A5, DTD2, STEAP2-AS1, CRY2, TK2, USPL1, GPHRA, PIGB, SF1, ROGDI, EIF2B1, FBN3, CPSF7, DHPS, PRR7, IER3, ENSG00000273217, HTR1A, DCAKD, STEEP1,
ENSG00000273724, TRIQK, SMAD5, PAIP1, GTSE1-DT, RB1, ANGEL2, AL358473.1, TRIM47, DDX11-AS1, TTI2, CHST10, ENSG00000273047, ACADVL, ENSG00000257921, MIR3195, SLC50A1, ABRAXAS1, ZNF79, ASCC2, ENSG00000253618, LOC100996437, FAM86FP, CSNK1E, C6orf52,
ESF1, STPG1, PSMB3, COX7A2, WDR46, GRWD1, TXNDC9, SYT14, MRPL15, ACP1, UBFD1, AL023881.1, POU2F2, ENSG00000272523, NEK7, PNKP, IDH1, PDIK1L, ARL2BP, SLC45A4, ZSCAN2, TVP23C, RBSN, ANAPC7, TOR1AIP2,
AIMP2, RARS2, SLC39A8, DIAPH1, AC010504.1, MYG1, MAPKAPK5-AS1, TAF15, COQ8A, SDK2, DOK4, TMED7-TICAM2, ASIC3, ZNF501, ZNF274, GFPT1, CYB561D2, AL049780.2, NARF, PNPLA4, HAL, SMIM30, MFF, CCDC125, LINC01600,
DDX39A, CD247, EIF5A, NETO2, AL731577.2, SRM, JAG1, FOXK2, DZIP1, ACTL6B, CNNM2, SLC25A5, SRCAP-AS1, GPCPD1, TMED1, NUP50-DT, EXOC2, RPS15A, ENSG00000280303, BRD8, MRPL10, ENSG00000273734, NHLRC1, ALDOA, CCDC102B,
RAP2C, EPS15-AS1, LOC100652758, ATN1, KYNU, PTCH1, DNAJB9, NAGLU, HS3ST3A1, HACL1, ARPC5L, CILK1, SOS1, PPCS, PDIA6, TRAPPC14, HSPG2, LOC101928450, RECQL, FYRD1, PTTG1IP, WDR11-DT, SLC25A26, GLYCTK, MYO18A,
TRIM37, FAM47E, CENPC, ABCG2, ENSG00000276784, ENSG00000227110, BSG, WDR53, ARHGEF1, HAUS4, FBXL20, HARBI1, COA5, ANKRD17, XPC, NUDT1, SNX13, MYDGF, PHLDB2, KDM7A-DT, ZFAND2A, NTAQ1, ENSG00000253172, TMEM138, PTPN11,
ZNHIT2, CDV3, RHOA, CDC42, SLC25A13, FAAH, BRCA2, CDT1, DNAJC21, PHKA1, LDHA, HEXA-AS1, AP2B1, VBP1, HLA-DMA, PIK3CB, TMEM70, AC092431.1, STIMATE-MUSTN1, ATP6V1C1, ID1, RRAGC, SF3A2, GLB1, MEIS1,
TTLL4, ENTPD8, RASSF5, AC090115.1, DTWD2, RNU1-38P, TRMT6, TAFA4, KIAA0586, TTLL12, HMOX1, HSDL1, SNF8, CDKN2AIP, TXN, ENSG00000270344, AGO2, BCAS3, LUC7L3, ANPEP, SAMD4B, ELOVL3, RPL35, CABLES2, FOXO1,
NUDT15, HSD17B6, SLC17A9, EI24, DTL, KAZALD1, ZNF395, JMJD4, ENSG00000262481, DBF4, ENSG00000273345, CEP120, MEMO1P4, UGT2B10, PAFAH1B1, PRR5-ARHGAP8, TWF1, TRIP4, NOS3, GRIN1, ZMYM6, PCSK9, NOL11, MAK, HSPD1,
CFAP97, TRUB2, ENSG00000272617, IFRD2, PPIA, RORA-AS1, GDE1, GALNT2, EMC2, NEU4, ZNF148, RBBP6, AC007780.1, ISG20, TMEM126A, SNHG5, ENSG00000261002, PELATON, CCDC124, PLEC, ZFR2, SERINC5, CYBC1, ZNF335, ENSG00000271040,
VCF1, OAZ1, CCZ1B, PPID, ENSG00000188223, TMEM242, RPS5, MAPK14, CCDC24, DQX1, DENND2B, PPP2R2D, MIR548H2, TAB2, ENKD1, ZNF706, ZNF484, DDI2, SCAI, ATP13A4, NES, TOGARAM1, PIGG, TOR3A, DDX11L10,
RPP21, FBXO24, CYP1A1, SIRT1, ATXN2, TGIF1, NDUFAF4, SH2D4A, IL10RB, CCM2, PDXP, ENSG00000245552, STX16, CRIM1-DT, MED20, BCL9L, ALG9, CKS1B, PFKM, TFB2M, YWHAG, SPC25, KANSL1L, RNH1, USP54,
MIR4470, SNORD59A, AL160291.1, RAB11FIP1, GATC, KIF9, ZNG1B, TUBG2, OPLAH, WRAP53, PDE7B-AS1, AL356859.1, ZAR1L, MTNAP1, BBS1, PRKAB2, BEND3, ZNF212, COLGALT1, TSEN54, HNRNPH1, DBI, AC005537.1, COG4, HERC2P2,
CACNA1D, ENTPD6, PSORS1C1, DSP, MPDU1, RAB11FIP4, ZFPM1, HASPIN, SPON2, FAM111B, UROD, ENSG00000248050, SNAPIN, ZSCAN31, SLC8A2, LGALSL, SYCE3, ZNF426-DT, PPP1R12A, KEAP1, NAA40, ARMC7, LITATS1, TOP3B, UTP15,
FKBP15, ZNG1E, RTF1, FAM234B, KDM1A, RAB32, CBFA2T2, ARRB2, PARP16, THNSL1, ELMOD2, PPP4R3A, GPAA1, NUB1, ANAPC10, RNASET2, RAB10, HSPB1, AC139530.1, HSPA14, MCM7, AC002470.1, EMX1, HSPBAP1, CCDC163,
GCH1, HMGXB4, GTF3C3, ADGRG6, TMC6, ITPRID2, FERMT1, ATP6V0A1, ARHGAP11A, LIAT1, ENSG00000267676, MRFAP1L2, PDSS1, IRF9, ENSG00000245910, AGPS, RING1, ZNF205, MIR4515, AL139286.2, LOC101929657, PROSER2-AS1, ENSG00000242337, LOC124904542, CDC20-DT,
LOC124904695, INTS8, E2F6, AL162231.2, KLF5, UBR5, PCBP2, AC105137.2, DDX11L5, RNU1-1, SYN1, TMEM147-AS1, ZFPL1, RPL5, IL1R1, ZNF641, LINC02166, HM13, BCL2L2, ALG5, CCDC14, GRAMD1C, IFT140, MGRN1, SLC16A3,
LOC105370921, RAE1, ASGR1, UPP1, ONECUT1, ENSG00000272933, MAPKAPK3, RNASEH2A, CTDNEP1, PARL, CDKN3, ITGA9-AS1, MED11, SCARNA2, RFC4, EIF3H, MECR, RFC3, KIFC1, SMG9, EPB41L2, LINC01511, XTBD1, NIP7, MRTFB,
AL645608.8, TAF13, SFXN5, PRR15, FAM241A, PHF23, PIGBOS1, PRMT1, LINC02897, LINC01431, ZFAND1, WWOX, C14orf93, YJU2B, SUGT1-DT, TMEM165, VPS13C, PARP1, DDX51, NAA20, Z93241.1, CREBRF, ENSG00000231840, ZNF778-DT, PTCD3,
ZFYVE21, METTL14, ABCC10, ENSG00000264404, ENSG00000255508, C8G, CCNYL1, LRRC56, PXN, SRSF7, ATG5, PTPRH, FSIP2, ENSG00000181135, TMBIM6, RNA5SP221, NDOR1, AC132872.1, C19orf48P, PSMD12, TIMM29, MAP3K13, RELL2, ENSG00000258665, GABARAP,
WWC2-AS2, ENSG00000261130, SZRD1, VTRNA1-2, ARRDC1, EDC4, DHX37, ENSG00000272916, AC011815.1, STX18, UBR7, HDAC5, AKAP2, SELENOH, PIGH, SCD, IPMK, AC025048.1, MSH6, KCTD9, SIRT4, AC145285.6, PSMB1, RFNG, FNIP2,
IER2, EFNA1, CLTC, NMT1, TMCO4, GTF3A, ZNF41, EVL, YME1L1, ZKSCAN3, SNU13, ARID1A, RHOB, SLC12A2-DT, MRPL12, ENSG00000253669, MRPS21, PIGT, EFNB1, ZNF331, COX7A2L, GTF2IRD1, NRXN2, FZD4-DT, ELOC,
LPXN, RAD17, COG8, FMR1-AS1, YARS1, RAB18, ZNF512B, VRK3, ETV4, DCUN1D4, SNX29, SEC62, CIRBP, TEFM, CKLF, NT5M, TRPC4AP, RRP12, RAB33B-AS1, NANS, CALM1, SLC60A2-DT, RPH3AL, GALT, NDUFV2,
EME2, SIX4, CALCOCO1, HSD3B7, CLN8, TBCCD1, ENSG00000255921, Metazoa_SRP, MRPL51, PPA1, ENSG00000260281, CMTM3, JMJD6, ENSG00000197536, RPS20, ENSG00000255136, ACAA1, THAP10, ABCC11, CLPTM1L, ZDHHC5, CASP3, KLHL22, SNORD46, ENSG00000223508,
CTHRC1, DSTYK, AC064807.3, IPO8, ANKRD16, MIGA2, MIR193BHG, DAZAP2, PRAG1, ENSG00000272772, UQCC5, PRKCE, ENPP3, ENSG00000272438, GK, GATA2, SH2B1, ENSG00000274874, USP24, TXNIP, PDGFB, TREX2, USP49, ENSG00000225975, CEP85L,
STMN3, SNORD48, SLC25A33, AL353747.2, AC004233.1, SCFD2, ZNF451, HCG9, HEXIM2-AS2, TMEM97, ZNF211, MCF2L, BHLHA15, HEY2, ZNF280B, AC137630.3, ABT1, POLH, EFCAB10, AC012306.2, HMGN2, REPIN1, LOC101927572, MCFD2, TMEM45B,
DMAP1, RBM12B, SUGP1, PHF13, SLC38A7, MRPL21, TUBB2A, RBM6, SNRNP48, AC040914.1, ZNF146, TRIB3, IL40, TAF1A-AS1, GINS3, MUS81, KAZN, HOOK2, PTGR2, RCOR1, NAP1L4, PRKCA, ESYT2, KLF13, AL645608.1,
EHMT1, TIRAP, RASSF3, INSR, SF3B6, PRUNE2, BECN1, TBC1D8-AS1, SHANK2, RAP2B, DTNBP1, ENSG00000251161, MAGOHB, MTMR9LP, GRM2, MIR3180-5, SHLD2, ATXN7L3, TMEM209, AC022007.1, LOC388282, TTC1, NBPF11, PDE4DIP, YTHDF1,
TBK1, NAGK, ZC3H7B, GPR108, RANBP3, NUP58, SHCBP1, PSMD3, FARSA, LINC01549, MRM2, ARAP1, APBB3, CDH24, CCDC170, NCR3LG1, CYTH2, KIF20A, AXIN1, ENSG00000266969, CLCN4, CRYZ, POR, PIAS4, BAIAP2-DT,
DPYSL2, SPAG4, KIAA0232, DPY19L2P2, RBM48, HTR7, LMLN, AP001107.2, YPEL3, CHRAC1, METTL21A, EPC2, COL1A1, TM4SF5, DHDDS, ZNG1A, DYNC2LI1, NUDT9, ARHGEF17, ENSG00000272086, ENSG00000238132, LOC105371083, PPIB, MYBL1, GIPC1,
METTL18, PSMF1, FOXP4-AS1, RNF141, ABHD10, ZNF688, USP7, EIF4E2, ALAD, ZNF383, MTRES1, ENSG00000283299, THAP7, ENSG00000249898, GBA1, SETD3, PKD2, CIRSR, PPP3R1, HIGD2A, U2SURP, RSBN1, ENSG00000231207, LAP3, MINCR,
ZER1, RPL22, CHUK, PIGO-AS1, ENSG00000230438, SLC35D2, ZNF28, TOMM6, SLC41A3-AS1, EDEM2, STMN1, ENSG00000271918, AC005920.1, PUM2, EBLN3P, CZIB-DT, ITPR1-DT, DYNC2I2, ENSG00000258527, DDIT4, FAM8A1, LOC102724087, SHF, MAPK8IP2, COX16,
RPL21, GTF2IRD1P1, C6orf47, SUPT4H1, BTBD10, IFT56, GMEB2, TMEM268, DUSP9, RGMB, SLC25A16, GRAMD4, PUF60, ATAD5, ZNF419, PER1, HPRT1, SLC35D4, CARD10, RAD51D, FANK1, ANKRD20A3P, SRP68, BICDL1, CEPT1,
CD63-AS1, TMEM256, GTF3C4, CD63, ENSG00000267751, IREB2, USP3, ENSG00000257327, SPCS3-AS1, UPF2, SAT1-DT, CMC2, TFPT, NBR2, LRR1, AMBRA1, AC245052.1, CRYZL1, ORC6, CPLANE2, HEMK2, RRS1, MZT1, SNHG7, DCP1A,
CDK8, ENSG00000256966, THOC3, CDON, COMT, PRRT1B, CYB561A3, SNORD26, APOL1, TTC8, TMEM80, ZNF236, PUS3, ZNF850-DT, PDK2, TM2D2, NEAT1, DUSP28, HPS1, PUS1, RHPN2, OTULIN-DT, DDX56, TMEM250, ABI1,
YIPF3, ARHGAP18, S100PBP, PPP4R3B-DT, GOSR2, MRPS33, GIN1, PACRGL, ENSG00000270177, UBA6, LGALS3BP, FANCI, GRIN2A, C2CD4A, MAST4, KATNA1, NEK9, ENSG00000237601, DDX42, CAP2, ARFGEF2, KIF22, GMEB1, IPO11, VTA1,
ARHGAP32, MARCHF7, ASCC1, CRELD1, PGP, KIF18A, ENSG00000277602, ZBTB21, FBXL4, C1QL4, ZNF624, STIM2, TNPO2, RRP8, PRICKLE3, PPP1R3C, CYB5R3, LONP1, NDUFC2, ENSG00000224647, ZSCAN16, MEMO1, STEAP3, ZNF583, LRRC8D,
F8, SLC25A46, ENSG00000182057, AMFR, WNK1, ERCC4, RFC5, FGFR4, MPI, CCT6P1, ABLIM3, ZNF300, QSOX2, PLEKHM1, ZNF107, DNAAF19, DFFA, SMARCD2, SRD5A3-AS1, TFAM, VSIR, FABP5, ECD, DNPH1, ELP5,
CAP1P2, NARS2, PCNP, SPATA4, ZNF543, AL160313.1, PCNX4-DT, AL499627.1, ITSN1, SGK3, DNAJC6, BICRA-AS2, ENSG00000259251, LINC00680, CRYBG1, ASB8, PSENEN, C15orf40, STXBP5-AS1, TXNDC15, FLT3LG, BKGD, TMEM14A, PATL2, ENSG00000184220,
ID2-AS1, ATP1A1, ENSG00000267228, GUCD1, AC020910.5, ENSG00000279663, IQCH-AS1, MTCO3P47, SYNJ1, EIF3B, NSFL1C, TRIR, LEO1, ENSG00000267059, AC005779.2, DNAJC9-AS1, RPUSD1, NLE1, PPP1R9A, NOP10, TTC21B, NKIRAS1, MBTPS1, SNORA13, ENSG00000225205,
HSD17B10, DTWD1, SNHG20, IFFO2, ENSG00000163156, DHRS11, WFDC3, ARF5, MAPKAPK5, PLEKHM3, TELO2, POU4F1, PLAA, UQCRFS1-DT, AC004908.2, ADGRA3, EPHB4, CHAF1A, CENPBD1P, PRDM2, AKIRIN1, SSB, SPIRE2, PYCR1, ENSG00000254732,
PHAF1, ADHFE1, BUD31, ANKRD37, ENSG00000278952, TSTD3, NFYC, POU2F1, DPP9, TRMT10B, ZNF143-AS1, TRIB1, PTPRU, PLEKHB1, MIR9-3HG, LINC01485, MPC1, ARHGEF39, C9orf78, CASP9, MARCKS, ATP6V1B2, HNRNPAB, RARS1, UQCC6,
SYDE2, FAH, RNASEH2C, PGAP2, TSEN2, ENSG00000264538, STUB1, WDR31, RPUSD2, PISD, FBXL6, SSR2, VSNL1, COLEC11, RNPEPL1, MAN1A1, FAM3C, SCAND3, AC145285.2, NCOA3, ZNF319, PRR14L, RNA5SP155, MIR17HG, RO60,
NEDD9, RORA, CABP1, FIZ1, VPS26B, SLC43A2, OGT, RABGAP1L, FNIP1, PABPC4, COX14, CLINT1, ERLIN1, COL9A3, LINC00543, AREG, MSI2, BOLA3-DT, MRFAP1, TTYH3, KIF23, ZNF273, NDUFA10, PPIC, MEST,
ENSG00000273998, SMOX, SAR1A, ARK2N, NLGN2, UBA2, PEX16, DENND4B, AQR, NSMCE1-DT, CANX, PLIN2, TNS2-AS1, DPF1, HDAC3, ANKRD34C-AS1, NAIF1, ATAD2, EEF2K, REXO4, ZNF286A, ANKRD42-DT, CCNK, PMPCA, ENSG00000262099,
CFAP119, SLC2A1, AP5S1, VPS13D, LATS1, IFITM2, NDUFB9, AC010198.1, AMZ2, HAUS8, DNAJB2, LRSAM1, SLC2A13, HEXD, POLR3B, NUCB2, MAP2K3, RXFP3, SLC18B1, MCM8, AARS1, NR1H2, MCOLN1, ACOX1, MRPS31,
MFAP3, MORC2, CCNDBP1, CCDC57, TMEM263, PLOD3, CHCHD3, L3MBTL1, GBX2, FKBP7, BUD13-DT, SLC30A6, GNPDA1, ENSG00000266950, CHCHD1, STK36, ENSG00000214900, SORT1, ENSG00000198211, ENSG00000231188, CLCN3, MLYCD, DENND5B-AS1, SOD2, UGGT1,
LINC00957, CAAP1, PIK3C2B, SUN2, SH2B2, IPO4, MED23, ENSG00000229582, PKP2, VIRMA-DT, ARIH2OS, BCDIN3D-AS1, SNHG11, PLXNA3, IST1, PBK, ZC3H10, TUFM, ENSG00000259349, ENSG00000186301, ENSG00000255966, TAF5L, LHX3, TRIM16, ENSG00000226314,
DNAJB12, TRAPPC6A, AP3B2, ENSG00000275198, AC026691.1, ARSB, EIF4EBP2, SLC35D1, ENSG00000273155, UBL5, FANCD2, ADNP, AC127002.2, AC010976.1, RAB27A, PDE8A, AC116025.2, DNAAF4-CCPG1, KLHL24, TRPT1, NEXN, ZBTB11, EHD1, IFT74-AS1, CCDC117,
COL19A1, BET1L, CENPU, DOK6, G6PC1, FAHD1, PHF7, KHNYN, GPRC5D-AS1, PRKCZ-DT, DYM, ENSG00000237436, RIC8A, LRRC46, ACSS3, PNPLA8, ENSG00000272980, RPS2P32, VRK1, VWC2L, SEPTIN11, LINC02210-CRHR1, SPRYD7, XPO1, AP002761.4,
MSH3, LOC105369728, ENSG00000234233, FRS2, RTTN, MIR3181, ATF6, LOC100507250, ENSG00000216519, ERMARD, CROT, GPSM3, PPIL4, GMDS-DT, CATSPERG, FUCA1, ENSG00000124593, RPS4X, ILK, CIBAR1, TMEM230, ENSG00000225969, ADGRB3, MRPL20-AS1, PANX1,
SHC2, CDK19, TECPR2, CCDC9B, ZNF550, SMIM20, MAP1LC3B, AL137802.2, CDKN2A, PIGU, MTLN, AL031665.2, TTC4, CARS2, MYBL2, CHN2, ENSG00000283321, C2CD2, ENSG00000267740, BRI3BP, IFI27L1, ELAVL1, LGR4, MSTO1, TIGD1,
CCDC40, NUBP2, ENSG00000228616, RN7SL346P, ENSG00000258404, FRG1CP, CALB1, ACBD7, ENSG00000226747, ENSG00000265257, TRMO, POLR1C, ERI2, ATP6V1G2-DDX39B, AFMID, ENSG00000255073, ENSG00000225727, SVOP, FZD4, RPS10-NUDT3, SNX30, AHSG, TTL, F11, ZFP69B,
FAM21EP, RLF, LINC01569, LMTK2, POLI, DIABLO, ENSG00000237301, MRGBP, LHPP, ADISSP, CCDC97, PRKAR1A, MAP3K12, MTFR2, KAT5, PRIM1, VEGFB, WDR77, ENSG00000225138, CA14, REN, AL691403.2, MYO1A, MIR3613, MAP4K5,
TAF4, ENSG00000249572, RHOBTB3, AURKB, SLC38A2, AC242426.2, SEPTIN9, SLC25A32, TMEM101, ENSG00000223745, SYT5, ARPP19, NOMO3, CDK2AP2, LGALS8, LAMP1, DDX46, C17orf67, RPS4XP16, ABCB4, CDC45, UPF1, ACAD8, USP39, SASH1,
RAD50, LMF2, NT5C, TJP1, CSRP1, LRRC28, ENSG00000276141, FOXRED1, AC080013.5, MST1, TTPAL, CCL20, IL6ST, GPR19, ABCA3, UBL7-DT, OSGEPL1, MIA2, NSMCE1, PBDC1, CLNS1A, ENSG00000227671, PRSS27, ROBO3, FBXO32,
LOC730098, MIIP, ENSG00000250938, HSD17B11, PPP1R9B, ABCC6P2, TVP23B, SKIC3, SLC25A51, RANBP6, RNASEH1, LIMD1, DIMT1, CXCL12, POLE2, HDDC3, IMPA1, LAMTOR5, TADA2B, DNAJC24, CTIF, LOC100288637, CHST13, CD164, MED15,
TLE1-DT, KLHL36, SLC25A12, HS1BP3-IT1, SIK3, HEATR4, ENSG00000261575, ZFP82, LOC124904890, E2F5, MAFF, URGCP, AL139424.1, LINC00485, MRPL27, DBF4B, SMC6, ENSG00000215878, RHEB, DPCD, UBE2Q2P13, MIR6853, SHC1, KIF3A, ENSG00000130703,
AASDH, TOB2, ZNF76, UPK2, TTR, DAAM1, LOC729732, SMIM29, F10, LINC01285, AHI1, DHCR7-DT, ENSG00000242797, CHST8, GUSBP2, SLC12A1, SNORD35B, TMEM30A-DT, ENSG00000256646, DHX32, AC051619.8, LINGO1-AS1, TMEM41A, TUT1, JMJD7,
PRORP, SEC63, CYBA, PNKD, WASH2P, RCC2-AS1, ENSG00000257155, ACBD5, MAN1B1, CPVL, FOSB, HNRNPF, ABCB7, RPL36A, CRY1, BIRC5, EXOSC6, ENSG00000261420, TRAF6, MIR574, ACSM1, ENSG00000227014, PPP1R14B-AS1, ENSG00000260430, DDX6,
GNL1, CIZ1, RPP38, RBM15B, HGD, AC012313.9, RB1-DT, SLC27A5, RABEP2, PHB2, PUM1, ENSG00000223398, WDR43, LINC01293, COX20, HCG27, TMEM14C, ENSG00000261553, AL023803.3, TNFRSF10D, BCL2L11, FCGRT, ENSG00000260342, MAN1B1-DT, SQLE,
TATDN3, PIK3C2A, LAMTOR3, LRRC2, TMEM177, HERC4, ZNF317, KRI1, ENSG00000272994, NUFIP2, TP53BP1, DSCR9, DNAJB11, SYNGAP1, NAGPA-AS1, BZW1-AS1, ITIH2, HNRNPDL, LINC02410, VPS37D, CAGE1, NPIPB2, TSLIG3B, CPN2, SLC49A4,
ENSG00000253320, MTO1, NDFIP1, NHERF2, METTL6, CCDC38, TOP1, TESK1, FANCB, SYCP2, MIR193B, TCIRG1, USP9X, AC008734.2, LGR5, MSH5, TGDS, RANBP9, STK32C, DEPDC5, PACSIN3, NGLY1, SYAP1, ARHGAP29, AC005379.1,
STC2, TRIAP1, DYNLRB2, ZC3HAV1L, FBXW9, YKT6, DDX19A, IGF2BP3, AL136141.1, PRRG2, AC012313.7, ENSG00000234688, ENSG00000255513, MAPK1, ACAT2, TOMM34, NDE1, GAR1, NSUN4, CNST, HCFC2, FMNL3, KCNIP1-AS1, DDX21, TFIP11-DT,
RF02164, EXT1, CLPX, GABRE, AC114956.1, UBE2B, IKBIP, MAP2K4, ENSG00000250264, NEK3, HSPA4L, HCCS-DT, NKAIN1, TTC12-DT, BORA, CDH23, ZSWIM9, ANKHD1, MTX2, HSPE1, ISLR2, H2AC15, HRAS, MAPK8, CEP43,
TBC1D22A, HIC1, CLDN7, METAP2, AC133550.3, HIP1, DNAJC10, MAD2L1, ALG1L9P, TXNDC12, FAABTP, ALG3, ZNF48, TCF25, FERRY3, ENSG00000233058, ENSG00000225511, GATB, ATMIN, ENSG00000230955, OGFOD2, DIXDC1, PTK7, ZNF138, MAPKBP1,
UBE2D3, FBXO34, AL132711.1, ZNF587B, XRCC2, B9D1, ENSG00000236519, C1orf122, CLYBL, AGT, INO80, BLTP2, TOM1, EPB41L4B, NDUFAB1, YPEL1, ENSG00000231294, MAFB, MARVELD2, C2orf76, NFU1, MCMBP, TBC1D8, TRAF7, LOC124904048,
SACK1H, ENSG00000280734, SH3BGRL3, SNHG25, STUB1-DT, PSMG1, RPS3A, SLC26A6, DUSP16, UQCC1, NACA, HNRNPLL, IRX3, KLHL27, ENSG00000236514, LSM2, ENOX2, DCAF16, FAM222A, AC005786.2, ENSG00000245322, TAP1, MOB4, ARPC1A, POC1A,
PCOTH, MCM6, YIPF4, SSH2, HBZP1, GLB1L, CAPN10-DT, SNORD54, MAD2L2, PITPNA, POP1, MON2, ENSG00000280890, PAIP2, MOSPD2, GXYLT1, EEF1E1, GNL3, WDR20, PSCA, ENSG00000259347, GLUD1P2, GTSE1, SLX9, ENSG00000227036,
AC245140.2, CREBL2, ADAP2, C10orf88, BZW1, EEFSEC, KIF13A, ECI1, FAM86GP, GPR158, ENSG00000228288, GTF2F2, LAMTOR1, AL513165.1, PDIA5, GARRE1, SELENOS, N4BP2L1, DLGAP5, ZNF490, AL450992.1, Z99572.1, TBC1D13, RIOK1, ATP23,
TLE1, SELENOF, GAR1-DT, IGLV9-49, MTFP1, DCP1B, ENSG00000228175, IL34, CDC73, ZC2HC1A, TMX3, ENSG00000230658, MIR132, CCT7, RALY, WRAP73, LPIN2, CYB5R5, HSD11B2, TFIP11, RFT1, ACTN1, PDS5A, SCIRT, PXK,
ZNF609, ENSG00000272662, ZNF841, C1QBP, AAGAB, SKP2, EEF1A1P23, MTG1, ZCCHC2, LAMTOR4, NCOA7, MTCH1, PTGES2, ALDH18A1, HEBP2, ASNSD1, ENSG00000253549, NOC3L, NFKB2, SQSTM1, EXO5, ENSG00000261202, TSC22D1, CWF19L1, DNMT3A,
ACSF3, ENSG00000228624, UGDH-AS1, LOC100505942, CCDC102A, ENSG00000248235, SLC23A2, ENSG00000226200, H3-3A, HILPDA, NCBP2AS2, TARBP1, HSPB9, PLEKHJ1, ETV2, FGFR2, TADA1, TMEM145, TPM3, SAXO2, TEF, EYA3, SNHG31, LTBP3, MMP14,
PCCA, DEXI, CEP112, ZFAND6, CPEB2, MBD3L1, ZC3HC1, TCFL5, ZNF496, PDXDC2P-NPIPB14P, CMTR2, RTN4IP1, AC009163.7, PDZD8, RPAP3, TEX2, SPRING1, ATP2B1, ENSG00000228293, RUNDC3A, ARMC2, SAXO4, MGST2, COA7, SERPINA7,
SLC17A6, HDAC2, TMEM123-DT, LOC124903031, MRPL37, TEX14, ESRP2, MYBBP1A, FTSJ3, PLAT, UTP18, ANKS1A, USP13, PDXK, HROB, UBE2L3, AC005332.4, WDR81, ALDH3B1, SUPT5H, ZNF121, TMEM38A, LAS1L, SERPINA1, RPL37,
SEC22A, SLC12A2, LINC02525, MAP3K3, NBPF25P, MRPL32, TNFRSF10B, ENSG00000258186, SAP30, MIR301B, SLC71A2, RPS9, TUBB, GPNMB, TNRC6C-AS1, DNAJC16, UBE2C, DYNLT2, TAOK2, ENSG00000261439, ZNF280D, ZRANB3, OAF, VPS53, AMMECR1L,
WIPI1, NUTM2A-AS1, CEP76, TIGD2, NUSAP1, KIAA1143, POFUT3, GPR39, LRRC37B, XYLB, PIEZO1, DPH3, UNC93B1, SRRT, DTNB, SLC2A1-DT, ZNF487, ZCCHC9, TGIF2, NUP35, SNX11, POP7, ZNF816, ENSG00000196741, LRP6,
CTXN2, B4GALT6, MRPS16, LINC01124, ACY1, ENSG00000256030, PRKAR2A, H2AC21, BMS1P4-AGAP5, NSMF, PYROXD1, AL513320.1, ABHD14A-ACY1, SLC7A11, PRXL2C, MCM8-AS1, FAM81A, LRAT, UBE2R2, RIN1, MAGI2-AS3, PUSL1, SMPD2, PPP1R12C, KIAA0319L,
CAPRIN2, HMBS, GSK3B, SERPINB1, RNF214, LSM5, RNF38, UBQLN1, KIAA0825, BMF, INTS1, GABARAPL2, CHD6, FAM86EP, ENSG00000274605, AC004771.3, AGO3, NDC80, ENSG00000265342, LRRC47, QTRT1, AC097641.2, RTKN2, RHCG, ENSG00000282836,
SLC24A1, ERCC6L2, FRAT1, ZNF682, SNAPC4, FASTKD4, APEX1, C1orf174, SLC37A4, UBE4A, TAP2, ING3, DENND6A-DT, MFSD8, ARL17A, CHCHD2, STAG3L5P, SMTN, SORBS2, ENSG00000229273, CYREN, FAM174A-DT, ZCWPW1, LRRC27, GH1
